RTL8B (Homo sapiens): relations recorded in curated interaction databases

RTL8B interacts with ALAS1 (IntAct/BioGRID) [PMID 25416956, 32296183]; CCDC102B (IntAct/BioGRID) [PMID 25416956]; KRT13 (IntAct/BioGRID) [PMID 25416956]; PCBP3 (BioGRID) [PMID 33961781]; PEG10 (IntAct/BioGRID) [PMID 25416956, 26186194, 28514442, 32296183, 33961781]; RIN3 (IntAct/BioGRID) [PMID 25814554]; SDCBP (IntAct/BioGRID) [PMID 32296183]; SPG21 (IntAct/BioGRID) [PMID 32296183]; TADA2A (IntAct/BioGRID) [PMID 25416956]; UBC (BioGRID) [PMID 28190767]; UBQLN1 (IntAct/BioGRID) [PMID 25416956, 32296183]; UBQLN2 (IntAct/BioGRID) [PMID 32296183, 33277362].